GO term: acireductone synthase activity
Species: Xenopus tropicalis
Database: Gene Ontology annotations
Description: Catalysis of the reactions:5-methylsulfanyl-2,3-dioxopentyl phosphate + H2O = 1,2-dihydroxy-5-(methylsulfanyl)pent-1-en-3-one + phosphate.
Identifier: GO:0043874
Parent terms: is a phosphatase activity
Aspect: molecular function
Evidence codes: IBA biological aspect of ancestor; IEA electronic annotation; ISS sequence or structural similarity

Genes annotated directly (1):
- enoph1 (enolase-phosphatase 1): enables, IEA; ISS; IBA
